Relations of Homo sapiens CACNA1G in curated interaction databases, through Pathway Commons

CACNA1G interacts with AGR2 (BioGRID) [PMID 30575818]; MYC (IntAct) [PMID 21150319]; PLEKHA4 (BioGRID) [PMID 31091453]; RANBP9 (BioGRID) [PMID 18801335]; UBQLN4 (IntAct/BioGRID/HPRD) [PMID 16713569].